Organism: Homo sapiens
Source: Gene Ontology annotations
Aspect: biological process
Evidence codes: IBA biological aspect of ancestor; IDA direct assay; IEA electronic annotation; IMP mutant phenotype; ISS sequence or structural similarity

Genes annotated directly (5):
- CAV1 (caveolin 1): involved in, IDA PMID:24625804
- CORO1C (coronin 1C): involved in, IEA
- RCC2 (regulator of chromosome condensation 2): involved in, IEA
- SH3YL1 (SH3 and SYLF domain containing 1): involved in, IBA
- USP17L2 (ubiquitin specific peptidase 17 like family member 2): involved in, IMP PMID:21448158

Shown not to apply (1):
- P2RX4 (purinergic receptor P2X 4): involved in, ISS

Further genes annotated to more specific terms (22):
TSLIG3A, ABI3, TACSTD2, RAC1, P2RY12, EPS8L1, EPS8L3, PLEKHM1, PFN1, EPS8, NDEL1, DEF8, ARHGAP24, CARMIL2, NLGN1, EVL, EPS8L2, PFN2, HRAS, COBL, STAP1, KANK1

GO term: regulation of ruffle assembly
Any process that modulates the frequency, rate or extent of ruffle assembly.
Identifier: GO:1900027
Synonyms: regulation of membrane ruffle formation; regulation of membrane ruffling
Parent terms: is a regulation of plasma membrane bounded cell projection assembly
Regulates: regulates ruffle assembly
Child terms with annotated genes: negative regulation of ruffle assembly (7); positive regulation of ruffle assembly (15)
